GO term: structural constituent of postsynaptic density
Species: Canis lupus familiaris
Database: Gene Ontology annotations
Description: The action of a molecule that contributes to the structural integrity of a postsynaptic density.
Identifier: GO:0098919
Parent terms: is a structural constituent of postsynaptic specialization
Aspect: molecular function
Evidence codes: IBA biological aspect of ancestor; IEA electronic annotation

Genes annotated directly (5):
- DLG1 (discs large MAGUK scaffold protein 1): enables, IEA
- DLG3 (discs large MAGUK scaffold protein 3): enables, IBA
- SHANK1 (SH3 and multiple ankyrin repeat domains 1): enables, IEA
- SHANK3 (SH3 and multiple ankyrin repeat domains 3): enables, IEA
- TANC2 (tetratricopeptide repeat, ankyrin repeat and coiled-coil containing 2): enables, IBA
